# BIOCARTA_IL3_PATHWAY

Organism: Homo sapiens
Source: MSigDB 2026.2.Hs, BioCarta pathways

IL 3 signaling pathway. Interleukin-3 promotes the proliferation and differentiation of hematopoietic cells through binding to its receptor. The receptor for IL-3 is a heterodimer with a ligand-specific alpha chain (70 kD, CD123) and a common beta chain (shared with IL-5 and GM-CSF). Signaling is believed to be primarily through Stat5 and the MAPK pathways.

Members (15):
CSF2RB FOS GRB2 HRAS IL3 IL3RA JAK2 MAP2K1 MAPK3 PTPN6 RAF1 SHC1 SOS1 STAT5A STAT5B
